Set: VPS20
Species: Saccharomyces cerevisiae
Database: YeastEnrichr library PPI Hubs BioGRID 2018
Set type: interaction partners of the named gene

Genes (57):
ADY3, ASK1, BDF1, BUL2, CCR4, CIK1, COG3, COY1, DHH1, DIA4, DID4, DOA4, DYN1, FCP1, FDO1, GIM4, GZF3, HDA2, HEK2, HMS2, HOB2, IRC3, KAR2, MEI5, MGE1,
MUM2, MYO1, NDL1, NIP100, NNF2, NUF2, PAC1, PKC1, RPT5, RPT6, SLF1, SLK19, SMC6, SMY1, SNF7, SNF8, SPC72, SPO21, SRN2, SSO1, STB2, STE50, STP22, TAF11, TEA1,
TSC11, TYE7, VPS24, VPS25, VPS28, VPS36, VPS4
